Autosomal recessive spastic paraplegia type 59
Homo sapiens, Orphanet rare diseases and associated genes

A rare, complex hereditary spastic paraplegia characterized by an early onset of progressive lower limb spasticity, tip-toe walking, scissor gait, hyperreflexia and clonus that may be associated with borderline intellectual disability. Nystagmus and pes equinovarus have also been reported.

Identifier: ORPHA:401795
Parent terms: is a Autosomal recessive complex spastic paraplegia

Associated genes (1):
- USP8 (ubiquitin specific peptidase 8): disease-causing germline mutation(s), PMID:24482476
